GO term: tRNA 2'-phosphotransferase activity
Species: Drosophila melanogaster
Database: Gene Ontology annotations
Description: Catalysis of the reaction: 2'-phospho-[ligated tRNA] + NAD+ = mature tRNA + ADP ribose 1'',2''-phosphate + nicotinamide + H2O. This reaction is the transfer of the splice junction 2-phosphate from ligated tRNA to NAD+ to produce ADP-ribose 1'-2' cyclic phosphate.
Identifier: GO:0000215
Parent terms: is a phosphotransferase activity, alcohol group as acceptor; is a catalytic activity, acting on a tRNA
Aspect: molecular function
Evidence codes: IBA biological aspect of ancestor; IEA electronic annotation; ISS sequence or structural similarity

Genes annotated directly (1):
- Tpt (tRNA 2'-phosphotransferase): enables, IEA; ISS; IBA
